# PMC2692402__F1

Organism: Homo sapiens
Source: Harmonizome dataset PFOCR Pathway Figure Associations 2024
Set type: pathway
Association: protein-pathway associations extracted from figures in published literature
Measurement: association by literature curation

Glycerol phosphate pathway for de novo triacylglycerol (TAG) and glycerophospholipid synthesis (Pathway Figure Optical Character Recognition, )

Genes (12):
- GPAT2 (glycerol-3-phosphate acyltransferase 2, mitochondrial)
- PC (pyruvate carboxylase)
- GPAT3 (glycerol-3-phosphate acyltransferase 3)
- AGPAT2 (1-acylglycerol-3-phosphate O-acyltransferase 2)
- AGPAT1 (1-acylglycerol-3-phosphate O-acyltransferase 1)
- GPAT4 (glycerol-3-phosphate acyltransferase 4)
- AGPAT3 (1-acylglycerol-3-phosphate O-acyltransferase 3)
- AGPAT5 (1-acylglycerol-3-phosphate O-acyltransferase 5)
- DGAT1 (diacylglycerol O-acyltransferase 1)
- AGPAT4 (1-acylglycerol-3-phosphate O-acyltransferase 4)
- DGAT2 (diacylglycerol O-acyltransferase 2)
- LPA (lipoprotein(a))

Study: PMC2692402
Link: https://pfocr.wikipathways.org/figures/PMC2692402__F1.html
